abnormal dorsal-ventral axis patterning
Mus musculus (genes given as human orthologs), Harmonizome dataset MPO Gene-Phenotype Associations

anomaly in the development or formation of the axis that runs from the front to the back surface of the body (Mammalian Phenotype Ontology, MP_0001704)

Link: http://www.informatics.jax.org/searches/Phat.cgi?id=MP:0001704
Set type: phenotype
Association: gene-phenotype associations from phenotyping studies of knockout mice
Measurement: association by various assays depending on phenotype

Genes (18):
C2CD3, CHMP5, FKBP8, FURIN, G3BP1, GATA4, GPR161, GRHL3, NF2, OVOL2, PBX1, SHH, SUFU, TFAP2A, TFAP2C, TMEM67, USP8, YAP1
